Fibroblast, Adipose tissue
Homo sapiens, CellMarker 2.0

Cell Ontology: CL:0000057
Papers: Endothelial-to-Mesenchymal Transition in Human Adipose Tissue Vasculature Alters the Particulate Secretome and Induces Endothelial Dysfunction. Arteriosclerosis, thrombosis, and vascular biology 2019 (PMID 31434495)
Tissue: Adipose tissue
Condition: normal

Marker genes (2):
- LRP1 (LDL receptor related protein 1): reported as CD91; experiment (PMID 31434495)
- PTPRC (protein tyrosine phosphatase receptor type C): reported as CD45; experiment (PMID 31434495)
